Organism: Homo sapiens
Source: miEAA, miRTarBase mature

microRNAs (14):
- hsa-miR-665
- hsa-miR-6764-5p
- hsa-miR-4726-3p
- hsa-miR-4446-5p
- hsa-miR-6840-3p
- hsa-miR-183-5p
- hsa-miR-7977
- hsa-miR-93-3p
- hsa-miR-222-3p
- hsa-miR-3689d
- hsa-miR-1915-3p
- hsa-miR-6851-5p
- hsa-miR-4328
- hsa-miR-10b-5p

microRNA set: DMWD
